Transcription factor: GLIS2 (GLIS family zinc finger 2)
Organism: Homo sapiens
Source: UniBind robust binding sites (part 2 of 4)
Method: ChIP-seq peaks with a well-placed motif match, within 1000 bases of a transcription start site; from most of the collection's experiments

Genes with a site, most supported first, continued:
RITA1 DRC10 TPCN1 PLBD2 RBM19 TBX3 LINC00173 FBXO21 NOS1 KSR2 WSB2 VSIG10 PEBP1 LOC105370024 HSPB8 CIT BICDL1 AC004263.1 PXN PLA2G1B ENSG00000239881 TRIAP1 GATC DYNLL1 SRSF9
ACADS SPPL3 ENSG00000286493 P2RX4 RNF34 KDM2B ENSG00000256742 AC084018.2 SETD1B BCL7A LINC02985 ZCCHC8 AC127002.2 DENR HIP1R VPS37B ABCB9 OGFOD2 ENSG00000256028 ARL6IP4 PITPNM2 MPHOSPH9 MTRFR CDK2AP1 SBNO1
SBNO1-AS1 MIR8072 KMT5A RILPL2 SNRNP35 RILPL1 TMED2 ENSG00000247373 ATP6V0A2 CCDC92 ZNF664 AC068790.6 ENSG00000274874 LOC105370047 NCOR2 SCARB1 DHX37 AACS TMEM132B STX2 ENSG00000279455 SFSWAP ENSG00000279283 EP400 NOC4L
DDX51 AC138466.3 AC138466.1 LINC02361 AC148477.4 GALNT9 ENSG00000255916 FBRSL1 MIR6763 P2RX2 PXMP2 POLE ENSG00000256632 PGAM5 ANKLE2 ZNF605 LOC124903064 MPHOSPH8 ZMYM5 AL355001.2 ENSG00000289235 GJA3 GJB2 IFT88 LOC105370103
IL17D AL161772.1 LATS2 MIPEPP3 LOC101928764 ZDHHC20 ENSG00000234685 ENSG00000262619 LOC124903134 SACS TNFRSF19 MIPEP PCOTH SPATA13 ENSG00000273167 PARP4 ATP12A AL391560.2 NUP58 AL590787.1 CDK8 WASF3 USP12 ENSG00000230641 RASL11A
GTF3A MTIF3 ENSG00000289827 LINC00543 CDX2 PAN3 ENSG00000261485 SLC7A1 UBL3 KATNAL1 ENSG00000225039 UBE2L5 USPL1 HMGB1 B3GLCT FRY AL138708.1 BRCA2 ZAR1L N4BP2L1 N4BP2L2 STARD13 RFC3 NBEA CCDC169
CCDC169-SOHLH2 SPART-AS1 SPART SERTM1 RFXAP SMAD9 ALG5 SUPT20H TRPC4 ENSG00000287477 UFM1 LINC00571 FREM2 PROSER1 NHLRC3 LHFPL6 COG6 SLC25A15 NAA16 VWA8 VWA8-AS1 DGKH AKAP11 EPSTI1 AL162713.2
ENSG00000226519 SMIM2-AS1 SERP2 TSC22D1 ENSG00000225727 NUFIP1 GPALPP1 TPT1 ENSG00000170919 LCP1 LRRC63 RUBCNL LINC01198 LRCH1 ESD ITM2B RB1 RB1-DT RCBTB2 AL157813.1 ENSG00000289900 FNDC3A AL161421.1 CAB39L SETDB2
PHF11 KPNA3 AL136301.1 SPRYD7 TRIM13 MIR3613 ENSG00000176124 DLEU2 ENSG00000275559 ENSG00000276089 RNASEH2B ENSG00000233672 GUCY1B2 FAM124A INTS6 INTS6-AS1 WDFY2 DHRS12 ENSG00000231856 TMEM272 ENSG00000285444 ATP7B ALG11 NEK5 LOC101929657
NEK3 ENSG00000250299 ENSG00000273784 SUGT1 SUGT1-DT TDRD3 BORA MZT1 COMMD6 UCHL3 ENSG00000261553 LMO7 LMO7-AS1 KCTD12 AC000403.1 FBXL3 MYCBP2-AS1 POU4F1 OBI1 NDFIP2 NDFIP2-AS1 SPRY2 SLITRK5 MIR4500HG MIR17HG
GPC5 GPC6 AL354811.1 ENSG00000289878 GPR180 SOX21 SOX21-AS1 DZIP1 DNAJC3 DNAJC3-DT HS6ST3 OXGR1 RAP2A AL442067.3 IPO5 FARP1 STK24 ENSG00000224418 SLC15A1 DOCK9 ENSG00000260992 UBAC2 UBAC2-AS1 TM9SF2 ENSG00000203441
AL355338.1 PCCA ENSG00000274605 ENSG00000287330 GGACT TPP2 TEX30 BIVM ERCC5 EFNB2 NALF1 LIG4 IRS2 COL4A2 COL4A1 ENSG00000289010 RAB20 NAXD NAXD-AS1 ANKRD10 AL442128.2 ARHGEF7 ARHGEF7-AS2 AL353704.1 LINC00354
TUBGCP3 ATP11A ENSG00000274922 MCF2L ENSG00000235280 ENSG00000289354 AL356740.3 F10-AS2 PCID2 CUL4A GRTP1 ADPRHL1 DCUN1D2 SLC9D1 TFDP1 TMEM255B GAS6 GAS6-DT RASA3 CDC16 UPF3A CHAMP1 PARP2 AL355075.4 RPPH1
TEP1 ANG RNASE4 ENSG00000259171 NDRG2 CHD8 TOX4 RAB2B SALL2 ENSG00000259003 ENSG00000259054 REM2 PRMT5 PRMT5-DT HAUS4 MIR4707 ENSG00000280129 CDH24 LOC105370705 HOMEZ BCL2L2 PPP1R3E SLC22A17 THTPA AP1G2
PCK2 NRL DCAF11 PSME1 RNF31 PSME2 ENSG00000259529 IRF9 IPO4 AL136295.17 TM9SF1 ENSG00000288820 GMPR2 NEDD8 NEDD8-MDP1 RABGGTA AL096870.6 AL096870.8 NFATC4 NYNRIN COCH AP4S1 STRN3 NUBPL ENSG00000257155
NPAS3 SNX6 CFL2 BAZ1A BAZ1A-AS1 SRP54 ENSG00000258704 NFKBIA INSM2 FOXA1 TTC6 DORIP1 ENSG00000258633 KLHL28 TOGARAM1 RPS29 RN7SL1 ENSG00000258568 ENSG00000278009 RPL36AL MGAT2 DNAAF2 KLHDC2 NEMF RN7SL2
AL627171.1 ENSG00000282885 ARF6 SOS2 L2HGDH DMAC2L SAV1 ENSG00000289866 NIN PYGL TRIM9 NID2 PTGER2 ENSG00000289424 GPR137C ERO1A STYX FERMT2 AL352979.4 DDHD1 DDHD1-DT AL365295.1 BMP4 LOC124903317 GMFB
CGRRF1 GCH1 SOCS4 WDHD1 MAPK1IP1L LGALS3 FBXO34 FBXO34-AS1 KTN1 KTN1-AS1 PELI2 AL138995.1 TMEM260 AP5M1 EXOC5 SLC35F4 ARMH4 ACTR10 ARID4A TIMM9 KIAA0586 JKAMP L3HYPDH DHRS7 PPM1A
AL049874.3 PRKCH KCNH5 SGPP1 ESR2 AL161756.1 MTHFD1 ENSG00000234911 AKAP5 ZBTB25 ZBTB1 HSPA2 HSPA2-AS1 PLEKHG3 SPTB ENSG00000288779 FUT8 ENSG00000276116 GPHN AL359232.1 PALS1 TMEM229B PLEKHH1 PIGH ARG2
RDH11 ZFYVE26 ZFP36L1 ENSG00000289626 ACTN1 ACTN1-DT DCAF5 EXD2 GALNT16 AL359317.1 CCDC177 SUSD6 SRSF5 SMOC1 SLC8A3 TTC9 MAP3K9 MAP3K9-DT ENSG00000275630 PCNX1 AC004825.2 SIPA1L1 DCAF4 PAPLN ENSG00000133961
ACOT2 ACOT6 AC005225.2 MIR4505 MIDEAS ZNF410 COQ6 FAM161B ALDH6A1 LIN52 NPC2 ISCA2 LTBP2 YLPM1 RPS6KL1 ACYP1 NEK9 AL049780.2 TMED10 AL691403.2 JDP2 ENSG00000259319 ENSG00000289918 ESRRB VASH1
ENSG00000258569 ANGEL1 IRF2BPL AC007686.3 CIPC ENSG00000259164 AC007375.3 TMEM63C AHSA1 VIPAS39 ISM2 SPTLC2 ADCK1 ENSG00000284959 AL136040.2 GTF2A1 GTF2A1-AS1 STON2 SEL1L GALC KCNK10 ZC3H14 FOXN3 FOXN3-AS1 CALM1
ENSG00000287663 TTC7B RPS6KA5 GPR68 CCDC88C PPP4R3A TC2N ATXN3 CPSF2 NDUFB1 RIN3 GOLGA5 CHGA ITPK1 LYSET MOAP1 ENSG00000259066 UBR7 GON7 BTBD7 UNC79 ASB2 OTUB2 IFI27L2 PPP4R4
DICER1 DICER1-AS1 CLMN LINC02292 SYNE3 SYNE3-AS1 GLRX5 SNHG10 TUNAR C14orf132 BDKRB2 ENSG00000258691 AK7 PAPOLA ENSG00000260806 ENSG00000235785 BCL11B CCDC85C AL160313.1 EVL DEGS2 ENSG00000258504 AL157871.6 SLC25A29 SLC25A47
BEGAIN DIO3OS RN7SL472P HSP90AA1 WDR20 MOK ZNF839 CINP TECPR2 ANKRD9 RCOR1 TRAF3 EXOC3L4 TNFAIP2 ENSG00000259717 ENSG00000289917 EIF5 ENSG00000291313 RNU7-160P BAG5 COA8 ENSG00000256500 KLC1 PPP1R13B PPP1R13B-DT
ATP5MJ KIF26A C14orf180 TMEM179 MIR4710 ADSS1 AL583722.2 AKT1 ZBTB42 ENSG00000279140 CEP170B LOC124903398 JAG2 PACS2 BRF1 MTA1 MTA1-DT CRIP2 TEDC1 ENSG00000230157 IGHE IGHD1-20 IGHV4-30-2 IGHVIII-67-3 IGHVIII-67-4
IGHV3-72 IGHV3-73 IGHV4-80 IGHVIII-82 NIPA1 CYFIP1 UBE3A APBA2 AC174469.1 TJP1 AC022613.2 ARHGAP11B-DT ARHGAP11B MTMR10 ENSG00000259720 LINC02352 KLF13 OTUD7A CHRNA7 FMN1 LOC105370759 EMC7 PGBD4 SLC12A6 LPCAT4
GOLGA8A GOLGA8B ZNF770 MEIS2 ENSG00000288808 RASGRP1 THBS1 GPR176 GPR176-DT EIF2AK4 ENSG00000259409 BUB1B ENSG00000137843 AC020658.5 PLCB2 INAFM2 CCDC9B DISP2 ENSG00000289148 CHST14 RMDN3 GCHFR RHOV ENSG00000274798 ENSG00000251161
DLL4 CHAC1 INO80 NDUFAF1 TYRO3 ENSG00000259838 JMJD7-PLA2G4B JMJD7 AC020659.2 LOC105370792 EHD4 PLA2G4E-AS1 TMEM87A GANC STARD9 CDAN1 TTBK2 UBR1 TMEM62 CCNDBP1 AC068724.1 LOC124903478 MAP1A ELL3 SERF2
WDR76 FRMD5 GOLM2 ENSG00000289277 EIF3J EIF3J-DT B2M PATL2 AC051619.6 AC051619.4 SHF AC051619.7 AFG2B COXFA4L3 SLC30A4 BLOC1S6 ENSG00000260170 AC090527.3 SEMA6D SLC12A1 MYEF2 CTXN2 DUT DUT-AS1 FBN1
FBN1-DT CEP152 ENSG00000259700 GALK2 MIR4716 DTWD1 FAM227B SLC27A2 TRPM7 LOC128092252 SPPL2A AP4E1 ENSG00000273674 DMXL2 SCG3 TMOD2 LYSMD2 AC026770.1 GNB5 ENSG00000259577 MYO5C MYO5A ATOSA ENSG00000287500 ONECUT1
RAB27A CCPG1 PIERCE2 PRTG NEDD4 RFX7 MNS1 ZNF280D LINC03065 CGNL1 GCOM1 MYZAP ALDH1A2 ENSG00000259285 MINDY2 MINDY2-DT RNF111 CCNB2 MYO1E FAM81A GTF2A2 BNIP2 ENSG00000259238 RORA AC009560.1
TPM1 LACTB APH1B USP3 AC007950.2 USP3-AS1 HERC1 SNX1 SNX22 CSNK1G1 OAZ2 PLEKHO2 ENSG00000249240 MTFMT PDCD7 CLPX PARP16 SNORA24B IGDCC3 RAB11A MEGF11 DIS3L DIS3L-AS1 TIPIN SNAPC5
MIR4512 ZWILCH RPL4 SMAD6 SMAD3 C15orf61 IQCH-AS1 MAP2K5 MAP2K5-DT SKOR1 RNU6-1 PIAS1 CLN6 ENSG00000260007 FEM1B ENSG00000260657 ITGA11 EWSAT1 GLCE KIF23 KIF23-AS1 TLE3 LINC02205 UACA LARP6
THSD4 CT62 NR2E3 MYO9A SENP8 PKM PARP6 CELF6 ENSG00000273025 HEXA HEXA-AS1 ENSG00000260729 ARIH1 ENSG00000261423 ADPGK ADPGK-AS1 CD276 LOXL1-AS1 STOML1 PML AC023300.1 AC090826.2 AC100835.1 EDC3 CYP1A1
CSK MIR4513 ULK3 FAM219B PRMT2IP AC113208.5 NEIL1 ENSG00000275645 MAN2C1 ENSG00000260274 SIN3A PTPN9 SNUPN ENSG00000260235 CIMAP1C ENSG00000246877 LOC101929408 ENSG00000187812 ENSG00000291009 UBE2Q2 TMEM266 SCAPER RCN2 TSPAN3 PEAK1
LINGO1 ENSG00000280359 ENSG00000290667 AC104758.2 CIB2 IDH3A IREB2 PSMA4 CHRNA3 CHRNB4 MORF4L1 RASGRF1 ANKRD34C MINAR1 MTHFS AC015871.7 ST20-MTHFS ENSG00000288604 ARNT2 ARNT2-DT ABHD17C CEMIP TLNRD1 ENSG00000277782 CPEB1
ENSG00000260836 CPEB1-AS1 AP3B2 BTBD1 MIR4515 TM6SF1 AC024270.5 HDGFL3 SH3GL3 ADAMTSL3 UBE2Q2P1 LINC00933 ENSG00000176700 ENSG00000291159 WDR73 ZNF592 PDE8A AKAP13 MIR7706 NTRK3 ACAN MFGE8 ABHD2 AC013565.3 POLG
POLG-DT MIR9-3HG AC133637.2 LOC105371031 MESP1 ENSG00000259441 ARPIN ARPIN-AP3S2 IDH2 ENSG00000259685 RN7SL346P SEMA4B GDPGP1 CIB1 ENSG00000284626 TTLL13 ENSG00000261147 NGRN ENSG00000275674 ZNF774 IQGAP1 CRTC3 MAN2A2 HDDC3 RCCD1
ENSG00000258384 PRC1 VPS33B VPS33B-DT AC068831.6 ENSG00000284946 SV2B AC127520.1 SLCO3A1 ST8SIA2 FAM174B CHD2 RGMA LINC02253 ENSG00000259341 MEF2A LYSMD4 LINS1 ASB7 TARS3 RHBDF1 HBQ1 FAM234A ARHGDIG PDIA2
AXIN1 MRPL28 PGAP6 RPL23AP5 DECR2 RAB11FIP3 CAPN15 ENSG00000277142 MIR5587 MIR3176 PRR35 PIGQ NHLRC4 METTL26 RHOT2 STUB1 STUB1-DT CIAO3 ENSG00000279136 MSLNL RPUSD1 CHTF18 LMF1 AC009041.1 C1QTNF8
ENSG00000260702 CACNA1H ENSG00000259910 AC120498.6 TPSP1 TPSP2 BAIAP3 UNKL-AS1 UNKL PERCC1 CCDC154 ENSG00000260051 CRAMP1 IFT140 JPT2 MAPK8IP3 AL031710.2 NME3 IGFALS HAGH FAHD1 MSRB1 NDUFB10 TBL3 ENSG00000277602
SYNGR3 AC005606.2 ZNF598 NHERF2 NTHL1 TSC2 MIR6511B1 CASKIN1 BRICD5 PGP DNASE1L2 AC009065.1 ECI1 RNPS1 ENSG00000260778 CCNF TEDC2 ENSG00000260874 MIR6768 TBC1D24 ATP6V0C ENSG00000259784 AMDHD2 MIR3178 ENSG00000215154
LOC652276 ENSG00000260565 LOC101929566 FLYWCH2 ENSG00000289222 FLYWCH1-AS1 KREMEN2 PAQR4 PKMYT1 GREP1 TNFRSF12A CLDN6 MMP25 LOC124900372 AC108134.3 LOC124903629 ZNF205 AJ003147.1 LINC00921 ENSG00000290183 NAA60 ENSG00000263212 DNASE1 ADCY9 ENSG00000288935
GLIS2 GLIS2-AS1 AC012676.1 CORO7-PAM16 CORO7 HMOX2 NMRAL1 UBALD1 MGRN1 ZNF500 ROGDI UBN1 GLYR1 PPL EEF2KMT AC026458.2 ABAT ENSG00000140650 TMEM186 CARHSP1 GRIN2A EMP2 DEXI SOCS1 GSPT1
SNX29 NPIPB2 ENSG00000260488 MIR193BHG PARN BFAR PKD1P3 AC138932.2 MIR3180-1 BMERB1 NDE1 MARF1 MIR484 CEP20 RPS15A ARL6IP1 ENSG00000260342 TMC7 ITPRIPL2 ENSG00000261427 SYT17 KNOP1 IQCK GPRC5B LYRM1
DCUN1D3 ERI2 METTL9 EEF2K POLR3E SMG1P1 RRN3P3 ENSG00000291060 HS3ST2 LOC107984851 SCNN1G SCNN1B UBFD1 EARS2 PLK1 CHP2 PRKCB CACNG3 RBBP6 TNRC6A LINC02175 ZKSCAN2 ZKSCAN2-DT IL4R AC106739.1
GSG1L XPO6 SBK1 LOC124903670 AC133550.2 SH2B1 TUFM AC133550.3 ATP2A1 ATP2A1-AS1 ENSG00000198106 ENSG00000289029 ENSG00000205534 ENSG00000279583 KIF22 MAZ AC009133.2 ENSG00000280607 SEZ6L2 ASPHD1 KCTD13 ENSG00000247735 TMEM219 HIRIP3 INO80E
DOC2A ALDOA AC093512.1 PPP4C TBX6 GDPD3 MAPK3 CORO1A ENSG00000261416 SMG1P5 ZNF768 ENSG00000278922 ZNF764 ZNF688 AC002310.2 ZNF689 ENSG00000289491 PRR14 FBRS SRCAP SRCAP-AS1 ZNF629 BCL7C MIR762 CTF1
ORAI3 ENSG00000261487 HSD3B7 STX1B STX4 ZNF668 ZNF646 PRSS53 BCKDK FUS PYCARD PYCARD-AS1 RUSF1 RUSF1-DT ZNF267 VPS35 ORC6 ENSG00000260782 GPT2 DNAJA2 DNAJA2-DT PHKB ITFG1 LONP2 CBLN1
SYNAGE ZNF423 TENT4B NKD1 SALL1 LOC105371256 CHD9 AKTIP IRX3 AC018553.2 IRX5 ENSG00000289307 IRX6 MMP2 LPCAT2 GNAO1 GNAO1-DT AMFR MT1F NUP93 NUP93-DT HERPUD1 CPNE2 ENSG00000260148 PLLP
DOK4 CCDC102A ADGRG1 KATNB1 ENSG00000288753 KIFC3 USB1 ZNF319 MMP15 CSNK2A2 AC009107.1 GINS3 AC009118.2 NDRG4 SETD6 ENSG00000289004 CMTM3 CA7 PDP2 TRADD FBXL8 NOL3 MATCAP1 PLEKHG4 LRRC36
KCTD19 TPPP3 CTCF LOC100505942 CARMIL2 ENKD1 C16orf86 TSNAXIP1 RANBP10 NUTF2 CENPT EDC4 PSMB10 ENSG00000261884 SLC12A4 DPEP2 ESRP2 PLA2G15 SLC7A6 SLC7A6OS PRMT7 SMPD3 AC099521.3 ZFP90 CDH3
CDH3-AS1 HAS3 PDF NFAT5 PDXDC2P-NPIPB14P PDXDC2P ENSG00000290709 PDPR AARS1 DDX19B DDX19A DDX19A-DT ST3GAL2 MTSS2 ENSG00000261348 ATXN1L ZNF821 IST1 FA2H WDR59 ZNRF1 ZFP1 LOC100506281 BCAR1 CFDP1
AC009163.7 TMEM170A ENSG00000261717 WWOX MAF CMC2 CENPN ENSG00000286221 GCSH ENSG00000260643 ENSG00000284512 CMIP ENSG00000197943 MPHOSPH6 ENSG00000261029 OSGIN1 MBTPS1 ENSG00000260018 HSDL1 DNAAF1 MEAK7 COTL1 USP10 KIAA0513 ENSG00000289551
CIBAR2 GINS2 CLMB COX4I1 EMC8 IRF8 FOXF1 FENDRR MTHFSD FLJ30679 FOXC2 ENSG00000260944 FBXO31 MAP1LC3B BANP AC134312.1 ENSG00000289563 MIR5189 IL17C CYBA MVD SNAI3-AS1 AC138028.3 ENSG00000224888 PIEZO1
APRT PABPN1L CBFA2T3 CDH15 ANKRD11 ENSG00000197912 DPEP1 VPS9D1 ZNF276 FANCA SPIRE2 TCF25 ENSG00000198211 MC1R TUBB3 AC092143.2 CENPBD1P AFG3L1P DBNDD1 DRC4 URAHP VPS53 TLCD3A GEMIN4 DBIL5P
ENSG00000263017 NXN TIMM22 ABR CRK MYO1C PITPNA RILP TLCD2 MIR22HG WDR81 RPA1 SMYD4 RTN4RL1 DPH1 MIR212 MIR132 TSR1 ENSG00000289388 AC006435.1 MNT MIR1253 hsa-mir-1253 CCDC92B RAP1GAP2
CTNS SHPK ENSG00000262304 NCBP3 CAMKK1 ZZEF1 CYB5D2 ANKFY1 UBE2G1 SPNS2 SMTNL2 ARRB2 ZMYND15 CXCL16 GLTPD2 PLD2 MINK1 CHRNE RNF167 SLC25A11 PFN1 SPAG7 AC004771.4 CAMTA2 AC004771.3
ENSG00000262678 KIF1C INCA1 ZNF594 ZNF594-DT RABEP1 NUP88 RPAIN DHX33 ENSG00000262099 DERL2 MIS12 SMIM48 PIMREG PITPNM3 TXNDC17 KIAA0753 LOC122526780 MED31 C17orf100 SLC13A5 ENSG00000215067 RNASEK SLC16A13 SLC16A11
ASGR1 DLG4 GABARAP ENSG00000279641 ELP5 CTDNEP1 SLC2A4 EIF5A GPS2 NEURL4 ENSG00000224647 KCTD11 PLSCR3 NLGN2 TMEM256 ENSG00000262481 FGF11 CHRNB1 ZBTB4 ENSG00000181222 TNFSF12 TNFSF12-TNFSF13 SENP3 EIF4A1 SNORA48
ENSG00000264772 SHBG SAT2 ATP1B2 EFNB3 DNAH2 ENSG00000288929 NAA38 CNTROB TRAPPC1 ENSG00000279174 ENSG00000214999 ENSG00000288993 TMEM107 ENSG00000266824 BORCS6 ENSG00000279152 ENSG00000271002 CTC1 RANGRF SLC25A35 NDEL1 MYH10 PIK3R5 PIK3R5-DT
NTN1 CFAP52 STX8 USP43 AC118755.2 GAS7 SCO1 ADPRM TMEM220 TMEM220-AS1 ENSG00000285220 MYOCD ARHGAP44 ARHGAP44-AS1 HS3ST3A1 AC005224.1 HS3ST3B1 PMP22 LOC124903931 ENSG00000279660 TEKT3 ZNF286A ENSG00000255104 ENSG00000227790 ENSG00000290377
ADORA2B TTC19 ZSWIM7 NCOR1 CENPV UBB LRRC75A AC104024.3 MPRIP AC104024.4 FLCN ENSG00000264187 AC055811.3 AC020558.2 PEMT AC020558.1 MIR33B DRC3 TOM1L2 GID4 ATPAF2 MYO15A ALKBH5 LLGL1 FOXO3B
ZNF286B PRPSAP2 SACK1G ENSG00000262074 EPN2 B9D1 AC124066.1 MAPK7 MFAP4 ENSG00000265126 SLC47A1 ALDH3A2 AKAP10 SPECC1 SPECC1-DT TMEM11 TMEM11-DT NATD1 ENSG00000289453 KCNJ12 AC068418.1 LINC02693 WSB1 MIR4522 LINC03146
KSR1 NOS2 PYY2 TMEM97 TNFAIP1 IFT20 POLDIP2 VMA12 ENSG00000258924 SARM1 SLC46A1 AC015917.2 UNC119 PIGS SUPT6H SDF2 RAB34 TLCD1 TRAF4 AC010761.2 FAM222B FLOT2 AC024267.6 PHF12 PIPOX
MYO18A NUFIP2 TAOK1 AC068025.1 MIR4523 TP53I13 ABHD15 ENSG00000290082 AC104564.4 ANKRD13B RNU6-920P SSH2 EFCAB5 BLMH AC011840.4 TBC1D29P AC011840.2 KRT17P3 ENSG00000290928 ENSG00000264148 ENSG00000266865 LOC107984974 NF1 MIR4733HG RAB11FIP4
RHOT1 LNCMB1 AC026620.1 ZNF207 MIR632 PSMD11 MYO1D MYO1D-DT ASIC2 LIG3 RFFL RAD51D SLFN11 PEX12 RASL10B MMP28 ZNHIT3 PIGW MYO19 GGNBP2 DHRS11 MRM1 ENSG00000275613 AATF ACACA
TADA2A DUSP14 ENSG00000289110 SYNRG AC243585.2 SOCS7 ARHGAP23 EPOP LOC100287808 PCGF2 PIP4K2B LASP1 PLXDC1 CACNB1 FBXL20 AC005288.1 PPP1R1B ERBB2 MIR4728 MIEN1 GRB7 ORMDL3 LRRC3C AC090844.2 PSMD3
CSF3 THRA MSL1 WIPF2 IGFBP4 SMARCE1 AC073508.3 KRT15 KRT19 KRT17 KRT42P EIF1 HAP1 JUP P3H4 FKBP10 NT5C3B KLHL11 CNP NKIRAS2 DNAJC7 C17orf113 KAT2A KCNH4 STAT5B
STAT3 CAVIN1 ATP6V0A1 NAGLU ENSG00000266929 HSD17B1-AS1 MLX TUBG1 RETREG3 PLEKHH3 PTGES3L-AARSD1 RUNDC1 PTGES3L IFI35 VAT1 RND2 BRCA1 NBR2 LINC00910 ENSG00000288909 ARL4D ETV4 SOST DUSP3 MPP3
ENSG00000261514 TMEM101 G6PC3 HDAC5 HROB TMUB2 ASB16-AS1 ATXN7L3 ATXN7L3-AS1 MIR6782 UBTF AC003102.1 ENSG00000288877 RUNDC3A GRN FAM171A2 FZD2 ADAM11 EFTUD2 DNAAF19 C1QL1 NMT1 DCAKD PLCD3 ACBD4
HEXIM2 ENSG00000224505 FMNL1-AS1 ENSG00000233483 ENSG00000267278 ENSG00000267446 ENSG00000291175 CRHR1 MAPT ENSG00000264589 KANSL1 KANSL1-AS1 WNT3 WNT9B RPRML ENSG00000291209 ENSG00000262879 ITGB3 ENSG00000259753 EFCAB13 ENSG00000263293 NPEPPS TBKBP1 TBX21 SCRN2
SP2 ENSG00000264920 PNPO ENSG00000234494 AC018521.4 ENSG00000289599 CBX1 HOXB9 ENSG00000244649 LINC03057 HOXB13 UBE2Z ENSG00000248278 IGF2BP1 AC091133.3 ZNF652 ZNF652-AS1 NGFR AC006487.2 NXPH3 SPOP FAM117A KAT7 DLX4 AC009720.1
ITGA3 PICART1 ENSG00000250282 SAMD14 H1-9P COL1A1 ACSF2 EPN3 SPATA20 CACNA1G SPAG9 NME2 MBTD1 UTP18 TOM1L1 MMD NOG COIL AKAP1 CUEDC1 VEZF1 ENSG00000280233 SRSF1 ENSG00000266086 ENSG00000279069
DYNLL2 DYNLL2-DT TSPOAP1-AS1 TSPOAP1 MIR142HG MIR142 SUPT4H1 MTMR4 ENSG00000289147 SEPTIN4 TRIM37 LOC124904039 SKA2 GDPD1 YPEL2 CLTC AC091271.1 RNFT1 RNFT1-DT HEATR6 ENSG00000267416 LOC100996660 AC025048.7 USP32 APPBP2
ENSG00000259349 BCAS3 TBX2 AC005746.2 ENSG00000267280 BRIP1 MED13 ENSG00000289293 TLK2 MRC2 LOC107985020 TANC2 AC005972.3 ACE MAP3K3 LIMD2 CCDC47 DDX42 SMARCD2 ENSG00000285947 PRR29 ERN1 ENSG00000289957 SNORD104 SNHG25
SNORA50C ENSG00000281311 SMURF2 MIR6080 ENSG00000291117 AMZ2P1 GNA13 RGS9 CEP112 PRKCA CACNG5 CACNG4 ENSG00000289877 HELZ ENSG00000266473 AC007448.5 C17orf58 KPNA2 ENSG00000237854 LOC124904048 ENSG00000291214 AMZ2 AC005332.4 ENSG00000290793 AC005332.1
SLC16A6 ARSG WIPI1 PRKAR1A FAM20A ABCA5 ENSG00000228639 LINC01152 SOX9 ENSG00000227036 SSTR2 ENSG00000264860 VCF1 MTNAP1 SDK2 TTYH2 MGC16275 GPRC5C RAB37 NHERF1 ENSG00000266036 MIR3615 NAT9 SLC38A12 GRIN2C
USH1G OTOP2 HID1 ATP5PD KCTD2 ARMC7 JPT1 MIF4GD MIF4GD-DT GRB2 ENSG00000265342 MIR3678 CASKIN2 TSEN54 LLGL2 SMIM5 RECQL5 SAP30BP ITGB4 GALK1 H3-3B UNK MIR4738 WBP2 TRIM65
AC087289.2 FBF1 CDK3 EXOC7 RNF157-AS1 FOXJ1 RNF157 SPHK1 AANAT PRCD SNHG16 AC015802.4 AC015802.1 LOC122455342 ST6GALNAC2 LOC105274304 MXRA7 AC005837.4 JMJD6 METTL23 MGAT5B LOC105371899 ENSG00000280122 SEC14L1 SEPTIN9
ENSG00000279572 TNRC6C TMC6 SYNGR2 BIRC5 ENSG00000267676 SOCS3 SOCS3-DT PGS1 CYTH1 USP36 CANT1 CBX2 CBX8 AC100791.2 CBX4 AC116025.2 CCDC40 TBC1D16 GAA RNF213 AC120024.1 NPTX1 AC127496.4 MIR657
MIR3065 MIR338 AC115099.1 LMTK1 PVALEF TMEM105 RENO1 ENSG00000279692 ACTG1 ENSG00000289182 PDE6G CCDC137 OXLD1 HGS ARL16 MIR6786 SLC25A10 P4HB ARHGDIA ANAPC11 ALYREF NPB PCYT2 SIRT7 AC145207.1
ASPSCR1 GPS1 RFNG FASN SLC16A3 MIR6787 CSNK1D ENSG00000287737 CD7 NARF NARF-AS2 WDR45B ENSG00000279613 TBCD QTGAL METRNL AC144831.1 CLUL1 ENOSF1 YES1 AP000894.4 ENSG00000265179 AP000894.3 SMCHD1 CBX3P2
EMILIN2 ENSG00000289061 LPIN2 TGIF1 EPB41L3 TMEM200C LOC121725015 AP001021.3 ARHGAP28 ENSG00000266441 LAMA1 MTCL1 ANKRD12 NDUFV2-AS1 TWSG1 TWSG1-DT AP001033.3 RALBP1 RAB31 VAPA APCDD1 MPPE1 AP001269.4 ENSG00000266955 AP005264.1
AFG3L2 PRELID3A PSMG2 SPIRE1 CEP76 PTPN2 CEP192 ENSG00000266969 LDLRAD4 RNMT MIMS1 ANKRD20A5P CYP4F35P ROCK1 GREB1L GREB1L-DT ESCO1 ABHD3 MIB1 GATA6 GATA6-AS1 AC027449.1 CABLES1 SLC35D4 RMC1
NPC1 TTC39C OSBPL1A IMPACT ZNF521 TAF4B KCTD1 CHST9 AC074237.1 DSC3 DSC2 ENSG00000265888 DSG2 B4GALT6 RNF125 ENSG00000263917 RNF138 ENSG00000265008 GAREM1 LOC112268208 NOL4 DTNA MAPRE2 ZNF24 ZNF396
INO80C ENSG00000267140 ENSG00000289891 GALNT1 RMP24 ENSG00000278986 ELP2 SLC39A6 ENSG00000288917 MOCOS COSMOC FHOD3 TPGS2 KIAA1328 LOC124904288 LINC01902 SETBP1 SETBP1-DT PSTPIP2 ATP5F1A HAUS1 ARK2N ARK2C IER3IP1 ENSG00000267228
SKOR2 ENSG00000287673 SMAD2 ZBTB7C SMAD7 LIPG ACAA2 SCARNA17 ENSG00000252139 ENSG00000267322 MYO5B CFAP53 MAPK4 ME2 MEX3C MBD2 POLI ENSG00000277324 C18orf54 STARD6 RAB27B ONECUT2 FECH ATP8B1 NEDD4L
SEC11C PMAIP1 CDH20 RNF152 TNFRSF11A ZCCHC2 AC064801.1 PHLPP1 KDSR KDSR-DT SERPINB8 LOC105372165 CDH7 DSEL DSEL-AS1 TMX3 SOCS6 CYB5A DIPK1C CNDP2 TSHZ1 ZNF516-AS1 MBP ATP9B NFATC1
ENSG00000267287 CTDP1 CTDP1-DT AC068473.5 SLC66A2 HSBP1L1 RBFA TXNL4A AC090360.1 ADNP2 PARD6G C2CD4C SHC2 MADCAM1 CDC34 BSG POLRMT FSTL3 PTBP1 MIR3187 ELANE CFD KISS1R ARID3A WDR18
AC004528.2 CNN2 ARHGAP45 STK11 CBARP ENSG00000267778 CIRBP FAM174C EFNA2 PWWP3A ENSG00000279488 GAMT DAZAP1 ADAMTSL5 MEX3D ENSG00000279009 MBD3 UQCR11 ENSG00000267059 AC005256.1 ATP8B3 LOC100288123 KLF16 ABHD17A CSNK1G2
CSNK1G2-AS1 ENSG00000275468 MKNK2 IZUMO4 DOT1L PLEKHJ1 MIR6789 PEAK3 LINC01775 GADD45B GNG7 AC006538.3 DIRAS1 AC006538.4 ZNF554 ZNF555 TLE6 TLE2 TLE5 NCLN NFIC SMIM24 FZR1 MFSD12 AC005786.2
HMG20B TBXA2R CACTIN-AS1 CACTIN TJP3 RAX2 MATK NMRK2 DAPK3 SNORD37 PIAS4 ZBTB7A SHD MIR4746 UBXN6 HDGFL2 AC011498.1 PLIN4 PLIN5 TIPE1 DPP9 ENSG00000290068 TICAM1 UHRF1 KDM4B
PTPRS PRR22 NRTN ENSG00000289543 CAPS RFX2 CLPP AC011491.3 GTF2F1 ENSG00000214347 MIR6790 MIR3940 KHSRP SLC25A23 TUBB4A CD70 TRIP10 GPR108 MIR6791 SH2D3A INSR PNPLA6 CAMSAP3 STXBP2 AC008763.1
TRAPPC5 EVI5L LRRC8E CTXN1 ENSG00000269139 FBN3 CERS4 AC022146.2 CD320 RAB11B MIR4999 RAB11B-AS1 HNRNPM ENSG00000279827 ENSG00000267986 ADAMTS10 NFILZ ZNF558 MBD3L1 AC008734.2 ZNF559 ZNF559-ZNF177 ENSG00000196605 FBXL12 PIN1
PIN1-DT OLFM2 DNMT1 MIR4322 S1PR2 MRPL4 ICAM4 ICAM5 ICAM4-AS1 ENSG00000267303 RAVER1 AC114271.1 CDC37 MIR1181 PDE4A KEAP1 S1PR5 ATG4D KRI1 QTRT1 TMED1 C19orf38 CARM1 LDLR KANK2
ENSG00000267082 RAB3D TMEM205 CCDC159 EPOR ZNF653 ENSG00000267477 ZNF627 ZNF833P ZNF433-AS1 ZNF433 ENSG00000257355 ZNF878 ZNF442 ZNF443 ENSG00000268870 ZNF709 ENSG00000269755 ENSG00000196826 ZNF564 ZNF791 ZNF490 TNPO2 HOOK2 JUNB
PRDX2 THSD8 MAST1 RTBDN DNASE2 AC020934.2 SYCE2 MIR5695 CALR NACC1 STX10 IER2 ZSWIM4 MIR27A MIR23A MIR24-2 ENSG00000267519 BRME1 CC2D1A DCAF15 IL27RA AC022098.2 MISP3 MIR1199 ENSG00000141858
PRKACA ASF1B ENSG00000267147 ENSG00000266913 ADGRE5 PKN1 DNAJB1 ADGRE3 ZNF333 ADGRE2 SYDE1 HACL2 NOTCH3 BRD4 LOC124904643 AKAP8 AC005785.1 WIZ MIR1470 CYP4F22 TPM4 RAB8A CHERP AC008764.6 MED26
